# MONTELUKAST

Organism: Homo sapiens
Source: Enrichr library DGIdb Drug Targets 2024
Set type: protein targets of a drug or compound
Resource: https://dgidb.org/

Genes (15):
- ABCC1 (ATP binding cassette subfamily C member 1 (ABCC1 blood group))
- ABCC9 (ATP binding cassette subfamily C member 9)
- CA10 (carbonic anhydrase 10 (inactive))
- CYP1A2 (cytochrome P450 family 1 subfamily A member 2)
- CYP2C19 (cytochrome P450 family 2 subfamily C member 19)
- CYP2C8 (cytochrome P450 family 2 subfamily C member 8)
- CYP2D6 (cytochrome P450 family 2 subfamily D member 6 (gene/pseudogene))
- CYP3A4 (cytochrome P450 family 3 subfamily A member 4)
- CYP3A5 (cytochrome P450 family 3 subfamily A member 5)
- CYSLTR1 (cysteinyl leukotriene receptor 1)
- GALNT17 (polypeptide N-acetylgalactosaminyltransferase 17)
- LTA4H (leukotriene A4 hydrolase)
- LTC4S (leukotriene C4 synthase)
- MLLT3 (MLLT3 super elongation complex subunit)
- UGT1A3 (UDP glucuronosyltransferase family 1 member A3)
